Gene set: PMC4536747-elife07125s005.xls-Upstream Regulators UP 3-Fold-2000-2015 QIAGEN All Rights Reserved
Species: Homo sapiens
Database: Enrichr library Rummagene signatures
Study: PMC4536747
Set type: gene sets mined from supplementary tables of open-access papers
Resource: https://rummagene.com/

Labelled up (224):
ABCB6, ABHD5, ACOT8, ADAM17, ADRB2, AGT, AGTR1, AHR, ALB, ALG10, ALG10B, ALG5, ALG6, ALG8, AP2M1, APLN, AR, ARRB1, ASB9, ATF1, BCL6, BRCA1, BRMS1, CACTIN, CALR,
CDK9, CDKN1A, CDX2, CEBPA, CLCA1, CNOT7, COL1A1, COL2A1, CREB1, CREBBP, CSH1, CSH2, CSHL1, CTNNB1, CUL4A, CYBB, CYP2E1, DAB2IP, DDOST, DDR1, DICER1, DMTF1, DNAJB6, DRAP1, EBI3,
EGF, EGR1, EHF, EIF2AK2, EIF2AK4, ELF4, ELK1, ENTPD5, EPAS1, ERBB2, ERN1, ESR1, ESRRG, FANCC, FGF19, FGF2, FGF21, FGFR2, FOSB, FOSL2, FOXA2, FOXO1, FOXO3, GABBR2, GATA2,
GATA4, GH1, GH2, GJA1, GPBP1, HDAC6, HIC1, HIF1A, HLX, HNF1A, HNF4A, HTR7, IFNA1, IFNA10, IFNA13, IFNA14, IFNA16, IFNA17, IFNA2, IFNA21, IFNA4, IFNA5, IFNA6, IFNA7, IFNA8,
IFNG, IFNL1, IFNL2, IFNL3, IGF1R, IL13, IL17RA, IL1B, IL1RN, IL21, IL27, IL6, INSR, IRF2, IRF4, IRF8, ITGAV, ITGB2, JUND, KDM1A, KLB, KLHL2, LGALS3, LY6E, MAP3K3,
MAP3K7, MAPK1, MAPK12, MAPK7, MEF2A, MEMO1, MGAT4C, MGAT5, MITF, MNT, MOGS, MTA3, MTDH, MYB, MYD88, N4BP1, NELFA, NFIX, NFKB1, NFKB2, NLRP12, NODAL, NR0B2, NR3C1, NSD2,
OGA, PA2G4, PAF1, PDLIM2, PIK3R1, PML, POU2F1, POU2F2, PPARD, PPARG, PRKCA, PRKCD, PRKCE, PRMT6, PRPF4, PRR13, PRR7, PSMD4, RACGAP1, RAD21, RAPGEF3, RELA, RELB, RFX5, RFXANK,
RFXAP, RNF187, RRM2, RUNX1, SARM1, SATB1, SBDS, SIN3A, SIN3B, SMAD1, SMAD4, SMARCA4, SMARCD3, SMC3, SMPD1, SNCG, SOX11, SP1, SP3, SP7, SPHK2, SPI1, SRF, SRY, STAT1,
STAT3, SYVN1, TAB1, TBXT, TCF4, TGFB1, TGFBR2, TGM2, TLR3, TNF, TNFRSF10A, TNFRSF10B, TNFRSF10C, TNFRSF10D, TNFSF10, TP63, TRAF7, TREM1, USF1, USF2, VDR, YY1, ZBTB32, ZBTB7B
